Organism: Homo sapiens
Source: Harmonizome dataset DGIdb Drug Targets 2026
Set type: drug
Association: protein-drug associations by data aggregation and curation
Measurement: association by data aggregation

Genes (10):
- G6PD (glucose-6-phosphate dehydrogenase)
- RGS4 (regulator of G protein signaling 4)
- MTOR (mechanistic target of rapamycin kinase)
- DRD1 (dopamine receptor D1)
- FEN1 (flap structure-specific endonuclease 1)
- USP1 (ubiquitin specific peptidase 1)
- POLI (DNA polymerase iota)
- POLK (DNA polymerase kappa)
- ATAD5 (ATPase family AAA domain containing 5)
- EHMT2 (euchromatic histone lysine methyltransferase 2)

Gene set: QUINACRINE
Link: https://dgidb.org/results?searchType=drug&searchTerms=QUINACRINE
